microRNA set: NOD2
Species: Homo sapiens
Database: miEAA, miRTarBase mature

microRNAs (7):
- hsa-miR-10a-5p
- hsa-miR-122-5p
- hsa-miR-192-5p
- hsa-miR-215-5p
- hsa-miR-320a-3p
- hsa-miR-320b
- hsa-miR-320c
